Organism: Homo sapiens
Source: DisGeNET, all sources
Class: Neoplastic Process

Score 0.3 or more (7):
- TFE3 (transcription factor binding to IGHM enhancer 3)
- TFEB (transcription factor EB)
- SFPQ (splicing factor proline and glutamine rich)
- NONO (non-POU domain containing octamer binding)
- PRCC (proline rich mitotic checkpoint control factor)
- ASPSCR1 (ASPSCR1 tether for SLC2A4, UBX domain containing)
- CLTC (clathrin heavy chain)

Score below 0.1, mostly text-mined (26):
MITF EIF4EBP1 IGFBP7 CD274 APH1A AKT1 ALK CA9 CTSK ETFA MTOR MUC1 PIK3CA PIK3CB PIK3CD PIK3CG SMARCB1 ELOC VCL VEGFA GPNMB ANGPTL2 FOXP3 COG8 TMED6
MIR204

Disease: MiT family translocation renal cell carcinoma
UMLS: C4518356
